microRNA: hsa-miR-155-5p (part 3 of 3)
Species: Homo sapiens
Database: DIANA-TarBase v9

Targets supported by Microarrays, PAR-CLIP, pSILAC, continued:
- DDX17 (DEAD-box helicase 17)
- EEF1E1 (eukaryotic translation elongation factor 1 epsilon 1)
- ERG28 (ergosterol biosynthesis 28 homolog)
- ERI1 (exoribonuclease 1)
- GNL3L (G protein nucleolar 3 like)
- GSK3B (glycogen synthase kinase 3 beta)
- HSPA4L (heat shock protein family A (Hsp70) member 4 like)
- KIF14 (kinesin family member 14)
- MTAP (methylthioadenosine phosphorylase)
- NFYC (nuclear transcription factor Y subunit gamma)
- PCYOX1 (prenylcysteine oxidase 1)
- PSEN1 (presenilin 1)
- PSIP1 (PC4 and SRSF1 interacting protein 1)
- PSME3 (proteasome activator subunit 3)
- RAB30 (RAB30, member RAS oncogene family)
- SACM1L (SAC1 like phosphatidylinositide phosphatase)
- SCD (stearoyl-CoA desaturase)
- SKIC3 (SKI3 subunit of superkiller complex)
- SNAP23 (synaptosome associated protein 23)
- SPIN1 (spindlin 1)
- TFCP2 (transcription factor CP2)
- TMX3 (thioredoxin related transmembrane protein 3)
- TNFRSF10A (TNF receptor superfamily member 10a)
- TRIM32 (tripartite motif containing 32)
- UFL1 (UFM1 specific ligase 1)

Targets supported by Microarrays, PAR-CLIP, pSILAC, qCLASH (1):
NUCKS1

Targets supported by Microarrays, PAR-CLIP, qCLASH (4):
- BRIP1 (BRCA1 interacting DNA helicase 1)
- MARK2 (microtubule affinity regulating kinase 2)
- CAPN7 (calpain 7)
- RHOBTB3 (Rho related BTB domain containing 3)

Targets supported by Microarrays, RNA-Seq (122):
TNC, WTAP, RNF26, ENTPD4, KMT5A, IFI44, TGFB2, ID1, DSC2, CSNK1G2, ID2, RHOB, TFPI2, OTULINL, CAPRIN1, CDC42EP1, ZNF704, NTN4, TCAF1, HTR1D, CDKN2B, CITED4, F2R, DUSP1, IFNGR1,
YIPF6, NAA20, PDGFC, EDIL3, CYP1B1, DCBLD1, TNFRSF12A, S100A10, HMGB3, MAPRE1, ZSWIM6, APBB2, CACUL1, IFIT1, SYAP1, IGF2BP3, SC5D, CD46, OSMR, KITLG, DUSP7, STS, KCTD3, GADD45A, EMP1,
ANXA3, COL12A1, SERPINE1, ADAMTS1, EPAS1, BBLN, TGFBR2, TULP4, PLXDC2, OASL, SLIT2, DDAH1, DENND6A, IFITM3, JAG1, TPM1, IFITM2, GTPBP2, PANX1, EYA4, VEGFA, SLC3A2, NEMP1, CD44, BNC2,
ZFAND6, TMEM158, TGIF1, GADD45B, AGTRAP, FN1, ZFP36L1, LDLRAD3, PRNP, MZT1, TAF12, CDC6, APH1A, TERF1, SPIRE1, CDK14, UBE2S, SEPHS1, CNN3, GAS1, MIMS2, ERRFI1, MAL2, UHMK1, BPGM,
SRXN1, ZYX, ISG15, H4C8, ATP10D, CCN2, GJA1, ANKMY2, TFRC, RBMS3, ZDHHC2, UBXN8, ITGB1, CDC14B, LIPG, F3, PCDH7, IGF1, ETV4, CCL2, NEDD4, SAT1

Targets supported by Microarrays, RNA-Seq, pSILAC (18):
- CCN1 (cellular communication network factor 1)
- CIAO1 (cytosolic iron-sulfur assembly component 1)
- CLINT1 (clathrin interactor 1)
- DEGS1 (delta 4-desaturase, sphingolipid 1)
- DNAJB1 (DnaJ heat shock protein family (Hsp40) member B1)
- FGF2 (fibroblast growth factor 2)
- GLIPR1 (GLI pathogenesis related 1)
- GLIPR2 (GLI pathogenesis related 2)
- GRPEL1 (GrpE like 1, mitochondrial)
- JUNB (JunB proto-oncogene, AP-1 transcription factor subunit)
- JUP (junction plakoglobin)
- MACROH2A1 (macroH2A.1 histone)
- MEST (mesoderm specific transcript)
- MPZL1 (myelin protein zero like 1)
- RAB23 (RAB23, member RAS oncogene family)
- RAP1B (RAP1B, member of RAS oncogene family)
- THBS1 (thrombospondin 1)
- UAP1 (UDP-N-acetylglucosamine pyrophosphorylase 1)

Targets supported by Microarrays, RNA-Seq, pSILAC, qCLASH (1):
- EPRS1 (glutamyl-prolyl-tRNA synthetase 1)

Targets supported by Microarrays, RNA-Seq, qCLASH (3):
RPS6KB1, BHLHE40, DCK

Targets supported by Microarrays, Western Blot (2):
GAPDH MGMT

Targets supported by Microarrays, pSILAC (39):
- ANTXR1 (ANTXR cell adhesion molecule 1)
- ATL2 (atlastin GTPase 2)
- BAG5 (BAG cochaperone 5)
- CDH2 (cadherin 2)
- CDK2 (cyclin dependent kinase 2)
- CDK5 (cyclin dependent kinase 5)
- CDKN2A (cyclin dependent kinase inhibitor 2A)
- CUL4B (cullin 4B)
- DNAAF5 (dynein axonemal assembly factor 5)
- DRAP1 (DR1 associated protein 1)
- EML4 (EMAP like 4)
- ERGIC1 (endoplasmic reticulum-golgi intermediate compartment 1)
- FLNB (filamin B)
- GEMIN5 (gem nuclear organelle associated protein 5)
- GHITM (growth hormone inducible transmembrane protein)
- GNS (glucosamine (N-acetyl)-6-sulfatase)
- INA (internexin neuronal intermediate filament protein alpha)
- ITGB4 (integrin subunit beta 4)
- MET (MET proto-oncogene, receptor tyrosine kinase)
- MFF (mitochondrial fission factor)
- MTFMT (mitochondrial methionyl-tRNA formyltransferase)
- NEU1 (neuraminidase 1)
- NHERF2 (NHERF family PDZ scaffold protein 2)
- NOLC1 (nucleolar and coiled-body phosphoprotein 1)
- NSMCE3 (NSE3 component of SMC5/6 complex)
- NUP62 (nucleoporin 62)
- POLR1G (RNA polymerase I subunit G)
- PPL (periplakin)
- PPP5C (protein phosphatase 5 catalytic subunit)
- PTMS (parathymosin)
- RAB14 (RAB14, member RAS oncogene family)
- RBM22 (RNA binding motif protein 22)
- RPRD1A (regulation of nuclear pre-mRNA domain containing 1A)
- RRAGA (Ras related GTP binding A)
- SH3BP4 (SH3 domain binding protein 4)
- SYNE2 (spectrin repeat containing nuclear envelope protein 2)
- TGM2 (transglutaminase 2)
- UBE2H (ubiquitin conjugating enzyme E2 H)
- ZNF384 (zinc finger protein 384)

Targets supported by Microarrays, pSILAC, qCLASH (2):
- ACOT7 (acyl-CoA thioesterase 7)
- FSTL1 (follistatin like 1)

Targets supported by Microarrays, qCLASH (19):
SMAD7, PTBP3, DGKI, ARPC5, COPG1, PDCD6IP, ANKRD33B, CLPTM1, ZNF275, MYC, GBA2, U2AF2, IGFBP3, SRGAP1, NCS1, PLK2, ANLN, SDC2, DAPK1

Targets supported by Other (21):
BCORL1 CCR9 CDC40 GCFC2 HAL LRP1B MYLK MYO1D SLC33A1 TBC1D8B TRAPPC13 TTF1 UBTD2 XAF1 ZC2HC1C ZNF248 ZNF257 ZNF561 ZNF600 ZNF611 ZNF83

Targets supported by Other, PAR-CLIP (6):
NKX3-1, FAM177A1, JCHAIN, TOMM20, CCDC82, KRCC1

Targets supported by Other, PAR-CLIP, RNA-Seq, pSILAC (1):
- GOLT1B (golgi transport 1B)

Targets supported by Other, PAR-CLIP, RNA-Seq, qCLASH (1):
GABARAPL1

Targets supported by Other, PAR-CLIP, pSILAC (2):
CBR4, UPF2

Targets supported by Other, PAR-CLIP, qCLASH (1):
ARPC3

Targets supported by Other, RNA-Seq (2):
- CARD10 (caspase recruitment domain family member 10)
- CDH6 (cadherin 6)

Targets supported by Other, RNA-Seq, pSILAC (1):
- TBCA (tubulin folding cofactor A)

Targets supported by Other, pSILAC (1):
- PBRM1 (polybromo 1)

Targets supported by Other, qCLASH (1):
ZNF493

Targets supported by PAR-CLIP (912):
AAAS, AAK1, ABCA5, ACADM, ACBD5, ACSL4, ACVR2A, ADAMTS20, ADGRL3, ADI1, ADNP, ADPGK, ADPRH, ADRB1, ADRM1, AFF1, AGFG1, AGO1, AGR2, AHR, AHRR, AICDA, AIRIM, AKAP19, AKT3,
AL590132.1, ALAS1, ALDH7A1, ALG11, ALG13, ALPI, ALX1, ANKRA2, ANKRD10, ANKRD12, ANKRD31, ANKRD42, ANKRD44, ANO10, ANO5, AP1S2, APOL6, APTX, ARF6, ARHGAP1, ARHGAP11A, ARHGAP12, ARHGAP42, ARHGEF2, ARHGEF6,
ARID1A, ARID4A, ARID5B, ARL4D, ARL6, ARLN, ARMC8, ASAP1, ASH1L, ASPM, ATG14, ATP5F1A, ATP5MC1, ATP6V1B2, ATXN2, ATXN7L3B, AUTS2, BAX, BAZ1B, BBS10, BDNF, BDP1, BICC1, BIRC6, BLTP1,
BLTP3B, BMI1, BTBD10, BTBD7, BTN2A2, BTN3A1, BTRC, C11orf58, C14orf132, C1GALT1, C21orf91, C8orf76, CA13, CABLES1, CAMK2G, CASP8AP2, CASP9, CBLL1, CBX3, CCDC102B, CCDC28B, CCDC51, CCNJ, CCNT1, CCP110,
CCSER2, CCT4, CD180, CD200R1, CD22, CD82, CD84, CDC23, CDCA4, CDK5RAP2, CDKL5, CDS1, CELF1, CELSR2, CENPF, CENPV, CEP120, CEP170, CEP170B, CEP350, CEP57, CEP57L1, CEP85L, CERS6, CFAP20DC,
CFAP97, CHD6, CHMP4C, CHRNG, CHST15, CIT, CKAP2, CKLF, CLCN5, CLIC6, CLIP3, CLOCK, CLSPN, CLUH, CNEP1R1, CNIH4, CNOT2, CNOT4, CNOT6L, CNPY2, CNR2, CNTNAP1, COL5A2, COMMD4, COPZ1,
COQ10B, COQ9, COX11, CPEB3, CPEB4, CRB2, CREB5, CREBBP, CREBZF, CRKL, CSAD, CSNK1E, CSRNP2, CSTF1, CTBS, CTDNEP1, CUL5, CYB561D1, CYP7B1, DAAM1, DAP, DAP3, DCAF13, DCDC2, DCLRE1C,
DCTN1, DDX24, DDX5, DESI2, DGKH, DHX36, DHX9, DIMT1, DIS3L, DMAC2, DMXL2, DNAI3, DNAJB9, DNAJC1, DNAJC27, DNAJC3, DNMBP, DOCK10, DOCK4, DPH6, DPP8, DRAM1, DRG1, DSCC1, DSE,
DSN1, DTNB, DTX2, DUSP14, DYNC1LI2, DYNLL2, DYRK1A, E2F8, ECT2, EED, EEIG1, EEIG2, EID1, EIF2S1, EIF4E, EIF5, EIF5B, ELK4, ELMO1, ELP2, EMSY, ENSG00000204422, ENSG00000260272, ENSG00000270299, ENY2,
EOMES, EPC1, EPHB3, EPS15L1, EPS8, EPSTI1, ERAL1, ERGIC3, ERI2, ETV5, EVI2A, EVI5, EXOC8, FAAP20, FAM111A, FAM169A, FAM216A, FAM217B, FAM220A, FAM222B, FAM76A, FAM76B, FAM8A1, FANCM, FASTKD5,
FAT2, FBXL20, FBXO25, FBXO30, FBXO45, FBXO46, FEM1A, FERMT3, FGF9, FGL2, FGR, FHIP1A, FHIP2A, FIGN, FIMP1, FLOT2, FOXN2, FOXP1, FOXP2, FRK, FSD1L, FTH1, FTSJ1, FUS, FXR1,
FZD3, FZD4, G3BP1, GAB1, GAN, GAS7, GCA, GDAP2, GFOD1, GFPT1, GIGYF1, GIMAP5, GINS1, GINS2, GIT1, GLCE, GMFB, GORASP2, GOT1, GPATCH2, GPCPD1, GPR135, GPR160, GPR27, GPR63,
GPR65, GRIP2, GRIPAP1, GRSF1, GTF2A1, GTF2E1, GTF2H3, GUCY1A1, H2AC6, H2AX, H2BC15, H2BC7, HACD2, HADHB, HCFC2, HDAC2, HDIP1, HEATR5A, HECW2, HEG1, HELB, HELQ, HFE, HIC2, HIF1AN,
HIVEP1, HLA-DMB, HLA-DPA1, HMGCLL1, HMSD, HNRNPD, HOXC4, HOXD13, HS3ST3A1, HS3ST3B1, HYCC2, IER5, IFI30, IFT46, IFT70B, IGF2, IGF2BP1, IGIP, IGSF11, IKZF2, IKZF4, IMMT, ING2, INKA2, INO80D,
INPP4A, INTS2, IP6K1, IPCEF1, IQSEC1, IST1, ITGAE, ITGB8, ITPRID2, ITSN2, JADE1, JCAD, JKAMP, JMJD1C, JMY, KAT2A, KBTBD11, KCMF1, KCNG3, KCNN3, KCTD20, KCTD6, KCTD7, KDM2A, KDM4C,
KDM5A, KDM7A, KHNYN, KIAA0232, KIF11, KIF13B, KIF15, KIF18B, KIF1A, KIF20B, KIFC2, KIN, KLF3, KLF6, KLHDC10, KLHL15, KLHL24, KLHL28, KLHL42, KMT2B, KMT2D, KNL1, KPNA3, KPNA4, KRT10,
KTI12, LARP1, LAT2, LATS2, LCK, LCMT2, LCP2, LDHA, LDLRAP1, LGR4, LIF, LILRB1, LOC112694756, LRP8, LRRC70, LSG1, LSM1, LSM14A, LY75, LYPLA1, LYPLAL1, LYRM2, MACC1, MACROD2, MAFG,
MAGEE1, MAK16, MAML1, MANEA, MAP2K2, MAP3K13, MAP3K3, MAP3K5, MAPDA, MAPK6, MARCHF1, MAT2A, MBD2, MCFD2, MCM10, MCOLN2, MCTP1, MCU, MCUR1, MECP2, MED21, MED31, MEF2B, MEF2C, METTL8,
MEX3A, MFHAS1, MIER1, MIER2, MIMS1, MKNK2, MLKL, MMRN1, MON1B, MPEG1, MPLKIP, MRPL49, MSANTD7, MSL2, MSL3, MSN, MT-CYB, MT-ND3, MT1E, MTPN, MTR, MTRFR, MXD4, MYLK3, MYO5A,
MYO9A, MYSM1, NAA16, NAA30, NAA35, NACA, NAE1, NANP, NAP1L1, NAPEPLD, NCAM2, NCK1, NCOA3, NDST2, NDUFB5, NEFL, NEXMIF, NFATC2, NFATC2IP, NFIA, NGLY1, NHLRC3, NIPBL, NKTR, NPLOC4,
NR3C2, NRARP, NRCAM, NSD2, NTRK2, NUCLEOLIN, NUDT5, NUP58, OAS2, OBI1, OSBPL2, OTUD7B, PABIR3, PACRGL, PAG1, PALM2AKAP2, PAN2, PANK1, PAX9, PCLAF, PCMTD2, PDE4B, PDK3, PDZD8, PEAK1,
PELI1, PER2, PEX13, PEX19, PEX3, PGM1, PHAF1, PHF19, PHLDB2, PI4KB, PIAS1, PIBF1, PIGW, PIKFYVE, PIM2, PIP4K2B, PIP5K1B, PLA1A, PNKD, POLK, POLR1A, PPIC, PPIL2, PPM1A, PPM1B,
PPM1D, PPM1L, PPP1R12B, PPP1R15B, PPP1R3E, PPP2R5A, PPP3R1, PRDM1, PRDM2, PRDM4, PREPL, PRKAA1, PRMT2IP, PRMT3, PRMT5, PROSER1, PRR12, PSMD6, PSMG4, PSTK, PTCH1, PTPA, PTPDC1, PTPN13, PTPN14,
PTPRA, PYCR2, PYGO2, PYURF, QTRT2, RAB18, RAB39B, RAB3GAP1, RAB4B, RABGAP1, RABGAP1L, RABGGTA, RAD18, RAD50, RAN, RAP1A, RAP2C, RASA2, RASSF6, RBBP6, RBM12, RBM23, RBM33, RBM38, RBM43,
RBM6, RBM7, RCHY1, RDH10, RETREG3, RFX7, RGL1, RGS1, RHOU, RIMKLA, RIMOC1, RLIM, RMI1, RMP24, RMP64, RNASEH2B, RNF152, RNF157, RNF170, RNF185, RNF41, RNF44, RNLS, ROCK1, RPA2,
RPE, RPL19, RPL27A, RPL37, RPRD2, RPTOR, RRP15, RSBN1L, RSRP1, RTN4, RTN4RL2, RXRB, S1PR2, SAAL1, SAMD12, SANBR, SAP130, SAV1, SCD5, SCML1, SEC11A, SEC22A, SENP6, SEPSECS, SEPTIN8,
SERINC3, SERTAD2, SERTAD4, SESN1, SETX, SF1, SFPQ, SFT2D1, SFXN2, SGPP2, SH3GLB1, SH3PXD2B, SH3RF1, SH3RF3, SIAH1, SIX4, SLAIN1, SLAMF6, SLC10A7, SLC16A1, SLC19A1, SLC25A32, SLC25A43, SLC25A46, SLC25A53,
SLC2A13, SLC30A4, SLC30A6, SLC31A1, SLC35A5, SLC35F4, SLC36A1, SLC38A9, SLC39A7, SLC4A8, SLC61A1, SLF1, SMC4, SMIM15, SMNDC1, SMPD4, SMU1, SNRPD1, SNX18, SNX31, SOCS5, SOD2, SOWAHA, SP3, SPARC,
SPICE1, SPIN3, SPPL2A, SPTLC2, SPTY2D1, SRGAP2C, SRP54, SRPK1, SS18L1, SSR3, SSTR2, SSU72, ST8SIA4, STING1, STK17B, STK35, STPG1, STRN3, STX2, SUB1, SUFU, SURF6, SUSD3, SYVN1, TAF3,
TAF4B, TAGAP, TANK, TAP2, TBC1D15, TBC1D20, TBCEL, TCEANC2, TCP11L2, TDG, TENT4B, TENT5C, TEP1, TET1, TET2, TFAP2B, TFIP11, TGFBR1, TGOLN2, THUMPD1, THUMPD3, TIFA, TIMM17B, TINAG, TIPARP,
TIPE2, TLCD5, TLR1, TLR3, TLR6, TMCC3, TMEM135, TMEM144, TMEM184C, TMEM200C, TMEM87A, TMF1, TMOD2, TNS1, TOM1L1, TOR1AIP2, TP53BP1, TP63, TPRG1, TRA2B, TRAF5, TRAPPC3, TREH, TRIM44, TRIM71,
TRIP11, TRMO, TSC22D4, TSEN54, TTC14, TTC31, TTC7A, TTC7B, TUBA1C, TUBGCP3, TXLNB, TXNDC15, UBA52, UBAP2L, UBB, UBE2B, UBE2F, UBE4A, UBL3, UBR3, UBR5, UFSP2, ULK2, UQCR11, UQCRB,
URI1, USP1, USP12, USP19, USP24, USP33, USP37, USP8, UTP15, UXT, VEPH1, VNN1, VPS13C, VPS26C, VPS37C, VPS50, VPS52, VTI1A, WAPL, WARS2, WASF2, WBP2, WDFY2, WDR12, WDR3,
WDR33, WDR41, WDR44, WDR75, WDR82, WWC3, WWP1, WWTR1, XKR5, XPNPEP1, XPO4, XRN1, YES1, YTHDC2, YTHDF2, YWHAG, YWHAQ, ZBED5, ZBED6, ZBTB2, ZBTB25, ZBTB34, ZBTB40, ZBTB43, ZBTB44,
ZBTB5, ZC2HC1B, ZC3H12C, ZC3H7A, ZCCHC2, ZDHHC13, ZDHHC23, ZFAND3, ZFC3H1, ZFP14, ZFP91, ZFYVE16, ZKSCAN1, ZNF136, ZNF140, ZNF224, ZNF227, ZNF264, ZNF268, ZNF280B, ZNF320, ZNF326, ZNF33B, ZNF362, ZNF429,
ZNF438, ZNF462, ZNF486, ZNF503, ZNF507, ZNF557, ZNF570, ZNF605, ZNF608, ZNF619, ZNF620, ZNF639, ZNF670, ZNF678, ZNF680, ZNF681, ZNF695, ZNF701, ZNF703, ZNF708, ZNF714, ZNF716, ZNF721, ZNF740, ZNF766,
ZNF776, ZNF792, ZNF805, ZNF880, ZNF90, ZNHIT3, ZNRF1, ZRANB2, ZRANB3, ZSCAN25, ZYG11B, ZZEF1

Targets supported by PAR-CLIP, RNA-Seq (83):
HDAC4 ARAP2 XIAP MCL1 ACVR2B ZBTB41 FEM1B SGTB MAFK GOLGA4 ZNF711 ACTG1 C5orf15 RELL1 MSMO1 SEC23A HAPSTR1 ANKRD28 NR2C2 DCP2 TBCB VHL GRB10 MITF SGK3
MAP4K3 MOCS2 NDFIP1 RPL3 LEPROTL1 B4GALT5 GAL SF3B1 SLC12A2 HDHD2 SARAF TRMT6 WASHC5 UMAD1 ABI2 HIF1A LHFPL2 STC2 MAP3K20 SLFN11 WDR26 TADA2B PDE5A CCNC ACBD3
RPS20 SETD7 TRUB1 FRS2 NUP54 JUN SELENOF ITGAV TRAF3 EEF1A1 FAM114A1 VMP1 CHURC1 SLC16A7 SDC4 CHD8 ZNF121 DNAJC10 BZW1 ODC1 HLTF ADAR DPY19L4 CREG1 TASOR2
ESD ATP9A SLC35F6 ZNF664 ATP11B ENTPD7 GOLM1 DST

Targets supported by PAR-CLIP, RNA-Seq, pSILAC (24):
- DIPK2A (divergent protein kinase domain 2A)
- SLC30A7 (solute carrier family 30 member 7)
- HNRNPA3 (heterogeneous nuclear ribonucleoprotein A3)
- PDE12 (phosphodiesterase 12)
- SLC30A1 (solute carrier family 30 member 1)
- PPP2R2A (protein phosphatase 2 regulatory subunit Balpha)
- ARL10 (ARF like GTPase 10)
- HSDL1 (hydroxysteroid dehydrogenase like 1)
- RO60 (Ro60, Y RNA binding protein)
- AIMP1 (aminoacyl tRNA synthetase complex interacting multifunctional protein 1)
- KRT80 (keratin 80)
- COPS3 (COP9 signalosome subunit 3)
- TMTC3 (transmembrane O-mannosyltransferase targeting cadherins 3)
- SLC7A11 (solute carrier family 7 member 11)
- POGLUT3 (protein O-glucosyltransferase 3)
- AP1G1 (adaptor related protein complex 1 subunit gamma 1)
- MTHFD2 (methylenetetrahydrofolate dehydrogenase (NADP+ dependent) 2, methenyltetrahydrofolate cyclohydrolase)
- TMEM33 (transmembrane protein 33)
- BPNT2 (3'(2'), 5'-bisphosphate nucleotidase 2)
- ATG3 (autophagy related 3)
- SLC7A1 (solute carrier family 7 member 1)
- TMED7 (transmembrane p24 trafficking protein 7)
- LCLAT1 (lysocardiolipin acyltransferase 1)
- HSD17B12 (hydroxysteroid 17-beta dehydrogenase 12)

Targets supported by PAR-CLIP, RNA-Seq, pSILAC, qCLASH (3):
SUZ12, LPGAT1, UBE2J1

Targets supported by PAR-CLIP, RNA-Seq, qCLASH (4):
- BCAT1 (branched chain amino acid transaminase 1)
- GOLM2 (golgi membrane protein 2)
- H4C5 (H4 clustered histone 5)
- USP22 (ubiquitin specific peptidase 22)

Targets supported by PAR-CLIP, Western Blot (1):
MYD88

Targets supported by PAR-CLIP, pSILAC (40):
AKR7A2, ATAD2, BRPF3, CDC73, CEP55, CHRAC1, CHTOP, CTNND1, DAG1, DBN1, DNAJC19, EIF3J, ERBIN, GAPVD1, GMPS, KANK2, L2HGDH, LTN1, LUC7L2, LUC7L3, MMUT, MTREX, NCAPD2, NCAPG, NCKAP1,
NUP155, OTULIN, PDK1, PHF6, PNPLA8, PRKAR2A, PSME4, RICTOR, RIOK2, RTN3, SGPL1, SLC39A14, SNTB2, STRN, TRIM24

Targets supported by PAR-CLIP, pSILAC, qCLASH (3):
LRRC40 RAB2A RTF2

Targets supported by PAR-CLIP, qCLASH (38):
ABHD4 ABL2 AGO2 ARRDC4 ATMIN AVL9 CHD1 CKAP2L COPS2 CRLF3 CTR9 DDX3Y DENND5B DFFA EFR3A ETFA GUCY1B1 H4C3 HEATR1 LACTB2 MOB1A MT-ND5 MYO19 NHLRC2 PCCA
PTEN PTPN11 SMARCC1 SP2 TM9SF3 TOP2B URB2 USP34 USPL1 VMA21 YIF1B ZBTB39 ZNF43

Targets supported by RNA-Seq (282):
ABCC3, ACKR3, ACP2, ACTR3, ADAM19, ADGRL1, AHCYL1, AK4, AKR1C1, AKR1C2, AMOTL2, AP1B1, ARC, ARHGEF12, ARRDC3, ATL3, AVPI1, BMP6, BTBD3, CARNMT1, CBARP, CBL, CBS, CCNI, CCPG1,
CCT6A, CD55, CDH11, CDT1, CEBPD, CEBPG, CFAP298, CFH, CMPK1, CMTM3, CNN2, COL6A3, COL8A1, COPB2, COX15, CREB3L2, CRELD2, CRYBG1, CSDE1, CSNK2A2, CTDSPL, CYP26B1, DBNDD2, DDB1, DDIT3,
DDX6, DDX60L, DERL2, DLX2, DMKN, DNAH14, DNTTIP1, DSTN, DUS3L, DUSP23, DYNC1H1, DYNLT3, DYRK3, E2F3, EEF1B2, EIF1, EIF2S3, ENPP1, EPCAM, EPN1, FAT1, FGL1, FOSB, FOXQ1, GALNT1,
GALNT5, GARS1, GDF15, GOLIM4, GREM1, GSTCD, GXYLT1, H1-0, H3-3A, HDLBP, HERC5, HERPUD1, HGF, HIPK2, HLA-B, HLA-C, HMGA2, HMOX1, HPX, HS6ST2, HSP90B1, HSPA5, HYOU1, ID3, IER2,
IER3, IFI16, IFI44L, IFI6, IFITM1, IFRD1, IGFBP4, IGFBP6, IPMK, ITGB3, KCNJ12, KCNK1, KCTD16, KLF16, KLF2, KLF5, KLHL8, KRT17, KRT7, LIMS1, LIN28B, LRRC42, MAFA, MAGED1, MANF,
MAP1A, MAP1B, MAP4K4, MARVELD1, ME1, METRNL, MGAT5, MICAL2, MIX23, MLLT11, MORF4L1, MPZL3, MYOCD, NANOS1, NAV1, NCR3LG1, NDRG1, NDUFV3, NEDD4L, NEGR1, NNMT, NR4A1, NUCB2, OTUD1, PABPC3,
PABPC4, PAQR5, PDE4D, PDGFRA, PDIA3, PDIA4, PDP2, PEA15, PERP, PFKFB4, PGM3, PHLDA3, PHLDB1, PHTF2, PID1, PITPNC1, PITPNM3, PITRM1, PJA2, PLOD2, PMP22, PNMA1, POC1B-GALNT4, POLR3C, POSTN,
PPP1R15A, PRKAR1B, PRPF38B, PSME1, PSME2, PTPRK, PXDN, RAB5IF, RASSF8, RASSF9, RBP2, RGS2, RHOBTB1, RIOK3, RNF182, RPL10A, RPL17, RPL23, RPL4, RPL5, RPL6, RPLP0, RPS6, RPS7, RRP12,
RSPO3, RTKN2, SAMHD1, SCAF8, SDF2L1, SELENOI, SELENOK, SELENOS, SEMA3A, SERP1, SERPINE2, SF3B6, SHTN1, SLC7A2, SLC7A5, SLFN5, SMAD6, SMN2, SNAI1, SNAI2, SNHG32, SNRPG, SNRPN, SNURF, SOX4,
SP100, SPHK1, SPINK13, SPINK6, SPTSSA, SSTR1, STBD1, STMN1, STRAP, STX6, SYNGR2, TACC1, TAF15, TAF7, TCIM, TCP1, TGIF2-RAB5IF, TIMM9, TLL1, TM4SF1, TM9SF1, TMEM263, TNIP1, TNS4, TPRA1,
TRABD2A, TRIB2, TRIB3, TRPA1, TSC22D1, TSLIG3A, TST, TTC3, TTYH3, TUBA1A, TUBB3, TWSG1, TYMP, UACA, UBAC2, UBC, UBE2E2, USO1, VCAN, WARS1, WHRN, WLS, XBP1, XPOT, XRCC5,
YOD1, ZC3HAV1, ZDHHC20, ZDHHC4, ZMYM4, ZNF709, ZNF787

Targets supported by RNA-Seq, pSILAC (32):
AMIGO2, ARL5A, ATXN10, CD109, CHAF1A, EEF1A2, EIF3L, EIF4G2, EPB41L2, FAM3C, GAR1, HTRA1, KDM1A, LY6K, MRS2, NDUFAF2, NES, NT5E, OGFOD1, PLAUR, POLR2C, RAB27B, RAB34, RAB6A, RAI14,
RP2, RPAP1, SLC38A1, SMARCE1, TFPI, TPBG, WNT5A

Targets supported by RNA-Seq, pSILAC, qCLASH (1):
CLTC

Targets supported by RNA-Seq, qCLASH (1):
- TUBA1B (tubulin alpha 1b)

Targets supported by Western Blot (5):
- NOS3 (nitric oxide synthase 3)
- MAP3K4 (mitogen-activated protein kinase kinase kinase 4)
- CD68 (CD68 molecule)
- CD36 (CD36 molecule (CD36 blood group))
- MAPK8IP3 (mitogen-activated protein kinase 8 interacting protein 3)

Targets supported by Western Blot, qPCR (1):
- VCAM1 (vascular cell adhesion molecule 1)

Targets supported by pSILAC (242):
ABHD16A, ADH5, AGL, AGRN, AIFM1, AKR1C3, ALDH1A2, ALDH3A2, ALDH5A1, ALDH9A1, ARFIP2, ARGLU1, ASB6, ASNS, ATP13A1, ATP6V1H, ATPAF1, AURKA, AURKB, BCL7C, BUD31, CAB39L, CARS1, CARS2, CAT,
CCDC137, CD81, CDC42BPB, CDH13, CDK4, CDK5RAP3, CHAF1B, CIAO2B, CISD2, CLGN, CLTA, CMSS1, CNDP2, CNNM3, CNOT10, CNOT12, CNOT9, COG2, COL4A2, CORO1B, CPT1A, CRAT, CSNK1A1L, CTNNA1, CTNNBL1,
CTSA, CUTA, CYB5A, CYP51A1, DCAF7, DDB2, DDRGK1, DDX10, DHCR24, DIAPH3, DMD, DNAJC2, DPH1, DPP7, DYNC2H1, ECI1, ECPAS, EEFSEC, EIF2B2, EIF2B5, EIF3C, EIF3E, EIF3F, EIF3G, EIF4A1,
EIF4E2, ENSG00000264545, EOGT, ESRRA, EXOC2, EXOC3, EXOC7, F2, F5, FADS1, FASTKD1, FDFT1, FIP1L1, FKBP3, FLNA, FMNL3, GET1, GLB1, GLG1, GMPPA, GPAM, GPT2, GTPBP3, HAX1, HDHD5,
HK2, HSD17B7, IER3IP1, IFT25, INTS4, INTS7, IPO8, ITGB5, KIF22, KRT6B, LARS1, LEMD3, LONP2, LRRC8D, LSM3, MAN1A2, MARS1, MAT2B, MAVS, MBLAC2, MCAM, MECR, METAP2, MGST2, MIA2,
MMS22L, MOSPD2, MOV10, MPP2, MRPL16, MRPS34, MTARC1, MTARC2, MUS81, MYG1, MYO6, NAA25, NASP, NMD3, NOB1, NSUN5, NUP42, OBSCN, OSBPL10, OSBPL9, OXNAD1, P3H3, PACSIN2, PACSIN3, PAM16,
PAXX, PCCB, PCK2, PCNT, PDAP1, PDCD10, PDPR, PFDN4, PHGDH, PISD, PLEKHA5, PLXND1, PNPLA4, POGLUT2, POLE4, POLR1B, PPAT, PPM1G, PRAF2, PRKDC, PRSS21, PSMG1, PSPH, PUS7, PYGL,
QPCTL, RAD23B, RARS1, RBM42, RBPJ, RDH13, RETSAT, RING1, RNF2, RPL39, RRM2, RSF1, S100A11, SEC24B, SEL1L3, SETMAR, SLC12A4, SLC25A19, SLC27A2, SLC38A5, SMARCD2, SNX6, SPCS1, SPECC1, SRPK2,
SRSF2, STIM1, STK24, STRBP, STX5, STXBP2, SUPT5H, TACSTD2, TCEA1, THOC7, TIMM13, TIMM8A, TJP1, TMBIM6, TMED7-TICAM2, TMEM167A, TMEM41A, TMT1A, TNFAIP2, TPP2, TRMT1, TSLIG3B, TSPAN3, TYSND1, UBA2,
UBA3, UBE2D2, UBQLN2, UBXN1, UCK2, UGT8, VAMP1, VAV2, VBP1, VPS36, VPS4B, WDR11, XPC, YARS1, YBX3, ZNF207, ZNRD2

Targets supported by pSILAC, qCLASH (3):
- ANKHD1 (ankyrin repeat and KH domain containing 1)
- EIF3CL (eukaryotic translation initiation factor 3 subunit C like)
- NSA2 (NSA2 ribosome biogenesis factor)

Targets supported by qCLASH (87):
CTC1, ATP5MC3, UBE2Z, MT-CO3, DCAF6, CAPZA1, IQGAP1, GPRASP2, H4C16, TNPO3, PLCG2, PTPN1, MNT, VAPB, COL4A5, MAP2K4, ETV6, PAF1, SRRM1, LZTR1, SKIL, ARL4C, FTL, PRC1, SMARCC2,
H4C12, PPA2, MT-CO2, ENSG00000290263, SNX27, TDRD9, SYDE1, ZNF622, IRF2BPL, TNPO2, CLPB, NBDY, PSMB6, TGFBI, ZDHHC18, HSP90AA1, REEP5, ENSG00000258728, PPIF, XRCC6, FLVCR1, HIC1, TMEM87B, EIF3B, PRKCE,
SUGP1, EXOSC10, DIAPH1, SOWAHC, GIT2, GSK3A, RAB12, GORAB, SSH1, ATG2B, CASC3, MRC2, ATAD5, COL27A1, GAK, NELFB, PRKX, TMEM256-PLSCR3, RPS6KA6, SAFB, NPEPPS, TPR, ATP6V0E1, TUBB4B, PLP2,
MT-CO1, SPOCK1, ENSG00000285641, MT-ND1, LAMA3, ZXDA, MT-ND4, TMX2, FAM120C, PSMB2, MBD6, CHORDC1

Targets supported by qPCR (1):
- FLT1 (fms related receptor tyrosine kinase 1)
